# Mitochondrial Inner Membrane (GO:0005743)

Organism: Homo sapiens
Source: Enrichr library GO Cellular Component 2026
Set type: genes annotated to a Gene Ontology cellular component
Resource: http://www.geneontology.org/

Genes (435):
NDUFA8, ATP5MGL, OCIAD2, SMDT1, MRPL53, SLC9B2, COX5B, COQ5, COX18, COA3, SLC25A45, SLC25A4, MRPS5, NDUFS5, MRPL39, COX16, UCP2, COX6A1, OMA1, NDUFA2, SHMT2, MRPL21, SLC25A29, SRC, FOXRED1,
MRPL10, SLC25A14, COX7C, SFXN2, ATP5MG, BDH1, TIMM17A, MPC1, NDUFB1, AMBP, GHITM, NDUFB10, COA5, COQ7, PHB1, TMEM11, CCDC51, UCP3, CLU, NDUFA6, TIMM21, UQCC2, SPG7, ETFDH, DHODH,
COQ2, NOA1, MISO1, MRPL34, NDUFA11, PAM16, NDUFA10, MT-CO2, UQCR11, SLC25A21, NEU4, MRPL36, MRPS18B, TIMM23, MCUR1, MRPS34, NDUFB3, COX7B, NDUFS8, MT-ND3, COXFA4, COX4I2, DAP3, CYP1A1, APOOL,
CIBAR1, DHFR2, MT-ND4, PRODH2, AGK, NDUFAB1, ATAD3A, ROMO1, MT-ATP6, NNT, SLC25A26, ATP5F1B, NDUFA1, TMEM160, ABCB7, SCO1, TMEM177, EFHD1, TIMM29, NDUFB5, AIFM3, MRPL24, TIMM10, MRPS22, COX7A1,
MRPS10, MRPS12, TOMM40, MRPS23, CYCS, ATPAF1, NDUFB2, LRRK2, SLC25A2, COQ10A, MRPL40, SLC25A16, MGARP, MRPL38, MRPL50, ATP5MC2, ATP5F1C, MRPL12, NDUFA3, NDUFAF1, SLC25A10, UQCRQ, CHDH, STOML2, SLC25A1,
UQCRC1, MRPL51, BCS1L, TIMM50, LDHD, MRPS25, HADHA, SLC25A38, NDUFB6, SLC25A6, CDS2, MRPL32, COQ10B, NDUFAF6, ATPAF2, MRPL44, UQCC6, SLC25A48, PDE2A, UQCC3, ENDOG, UQCRFS1, PMPCA, COX6C, ATP5ME,
ATP5MC1, AIFM1, MRPL46, PGS1, NDUFS1, MRPS14, MPC1L, SFXN4, TMEM126B, MRPL41, MRPS27, MRPL52, MRPL43, GPD2, MRPL14, NDUFA7, UQCC4, PINK1, TAFAZZIN, TYMS, TMEM186, DELE1, EXOG, SLC25A13, MRPS28,
MRPL15, DMAC2L, ATP5MF, SDHD, MTG1, MRPS17, PPOX, GRPEL1, SUOX, MRPL55, UQCR10, MRPS33, CYP24A1, ATP5PF, TMEM126A, TMEM242, SLC25A32, MRPS16, CLPX, SLC25A27, MRPL42, TIMM9, ACAD11, COQ9, MRPL45,
MICU1, HSPA9, COX11, MRPL19, MRPL58, FECH, COA8, MIMS1, DMAC1, COX8A, MRS2, MRPL54, MT-ATP8, COQ3, SLC25A11, MRPL28, MRPS6, SLC25A31, MT-ND1, IMMP1L, ATP5F1E, MRPL27, SLC25A20, SLC8B1, MRPS2,
CABS1, NDUFS2, MCUB, CHCHD1, NME4, DNAJC19, MT-CYB, AURKAIP1, NDUFV2, MICU2, SLC25A19, CYP11A1, HSD3B2, TMEM70, COX8C, AQP8, ATP5PB, SFXN5, ATP5PO, SLC25A30, ADCK1, ACAD9, SFXN3, TIMM10B, NDUFAF2,
CYP2E1, SURF1, OPA1, MRPS9, MRPS24, RSAD2, MT-ND2, MT-ND6, TIMM44, MPC2, COQ4, NDUFB9, MICU3, COA1, TAMM41, MICOS13, MRPL49, ALAS2, UCP1, NDUFS6, COX10, MRPL30, COX6B1, CHCHD3, STMP1,
NDUFS3, CYP11B1, MRPS15, MRPS26, MTG2, HIGD1A, CKMT1A, MRPL9, COX4I1, NME6, CYC1, TTC19, APOO, HADHB, MRPL3, FLVCR1, MRPL33, ALDH18A1, KCNK9, MT-CO1, SLC25A22, SLC41A3, SFXN1, APP, MT-ND5,
MT-ND4L, MAIP1, NDUFA12, YME1L1, MIMS2, MRPL35, PET100, SLC25A18, SLC25A51, MPV17, AFG3L2, SLC25A39, COX5A, TIMM13, NDUFA13, SDHA, TMEM65, SDHB, CPT2, HSPD1, SLC25A42, DNAJC30, MRPL1, IMMP2L, CYP11B2,
ECSIT, MRPL11, NDUFV1, CHCHD6, TRAP1, HCCS, LDHB, MRPL57, MRPL18, MTFP1, NDUFB8, TIMMDC1, OXA1L, COX7A2, CKMT2, GADD45GIP1, TMEM223, NDUFC2, RDH13, NDUFS4, SLC25A5, ACOT9, NDUFAF5, MRPS11, MRPS31,
SDHC, BOK, SLC35A4, ATP5MK, PLA2G4A, NDUFAF3, ATP5MC3, SLC25A15, SLC22A14, COX14, IFI6, MRPL47, SCO2, MRPL22, MICOS10, RCC1L, NDUFB4, MRPS21, LETM1, ATP5F1A, ATP5MJ, GRPEL2, MRPS7, UQCC1, UQCC5,
SLC30A2, RPS3, NDUFC1, MRPL13, PRODH, MRPS35, UQCRH, TIMM17B, NDUFA9, COX20, MTLN, ATP5PD, NDUFS7, MRPS18A, NDUFB11, LGALS3, COX6A2, COX15, MRPL48, DNAJC15, PLA2G4B, PTCD3, SLC25A3, UQCRC2, L2HGDH,
MRPL23, HSD3B1, MRPL17, COX6B2, COQ6, IMMT, SLC25A47, UQCRB, NDUFA5, MYOC, NDUFAF4, MRPL16, ATP5F1D, SLC25A12, MCU, SQOR, MRPS30, MT-CO3, ABCB8, MRPL20, COX7A2L, PLSCR3, MRPS18C, NDUFB7, TIMM22,
KGD4, MRPL2, PHB2, NDUFV3, CRLS1, MRPL4, MRPL37, SMIM20, MPV17L2, PARL
